L-valine:2-oxoglutarate transaminase activity
Arabidopsis thaliana, Gene Ontology annotations

Catalysis of the reaction: L-valine + 2-oxoglutarate = 3-methyl-2-oxobutanoate + L-glutamate.

Identifier: GO:0052655
Synonyms: L-valine aminotransferase activity; L-valine-2-oxoglutarate transaminase activity
Parent terms: is a branched-chain-amino-acid:2-oxoglutarate transaminase activity
Aspect: molecular function
Evidence codes: EXP inferred from experiment; IDA direct assay; IEA electronic annotation

Genes annotated directly (5):
- BCAT3 (branched-chain aminotransferase 3): enables, EXP PMID:18162591; IEA
- BCAT-2 (branched-chain amino acid transaminase 2): enables, EXP PMID:18318836; IEA
- ATBCAT-5 (branched-chain amino acid aminotransferase 5 / branched-chain amino acid transaminase 5 (BCAT5)): enables, IEA
- BCAT-1 (branched-chain amino acid transaminase 1): enables, IEA
- AT1G50110 (D-aminoacid aminotransferase-like PLP-dependent enzymes superfamily protein): enables, IDA PMID:25851613; IEA
